GO term: negative regulation of muscle cell differentiation
Species: Homo sapiens
Database: Gene Ontology annotations
Description: Any process that stops, prevents, or reduces the frequency, rate or extent of muscle cell differentiation.
Identifier: GO:0051148
Synonyms: down regulation of muscle cell differentiation; down-regulation of muscle cell differentiation; downregulation of muscle cell differentiation
Parent terms: is a negative regulation of cell differentiation; is a regulation of muscle cell differentiation
Regulates: negatively regulates muscle cell differentiation
Child terms with annotated genes: negative regulation of smooth muscle cell differentiation (21); negative regulation of striated muscle cell differentiation (35)
Aspect: biological process
Evidence codes: IDA direct assay; IEA electronic annotation; ISS sequence or structural similarity

Genes annotated directly (2):
- PRDM16 (PR/SET domain 16): involved in, ISS
- PTBP1 (polypyrimidine tract binding protein 1): involved in, IDA PMID:21518792

Genes annotated directly: involved in, ISS; IEA (4):
ID2, IGF2, TCF23, ZBED6

Further genes annotated to more specific terms (55):
- BDNF (brain derived neurotrophic factor)
- BHLHA15 (basic helix-loop-helix family member a15)
- BHLHE41 (basic helix-loop-helix family member e41)
- BMP2 (bone morphogenetic protein 2)
- CAV3 (caveolin 3)
- CCN3 (cellular communication network factor 3)
- CEACAM5 (CEA cell adhesion molecule 5)
- CTDP1 (CTD phosphatase 1)
- DKK1 (dickkopf Wnt signaling pathway inhibitor 1)
- DLL1 (delta like canonical Notch ligand 1)
- DNMT1 (DNA methyltransferase 1)
- EREG (epiregulin)
- FGF9 (fibroblast growth factor 9)
- FOXO4 (forkhead box O4)
- FOXP1 (forkhead box P1)
- FRS2 (fibroblast growth factor receptor substrate 2)
- FZD7 (frizzled class receptor 7)
- G6PD (glucose-6-phosphate dehydrogenase)
- GSK3A (glycogen synthase kinase 3 alpha)
- HDAC4 (histone deacetylase 4)
- HDAC5 (histone deacetylase 5)
- HEY1 (hes related family bHLH transcription factor with YRPW motif 1)
- HEY2 (hes related family bHLH transcription factor with YRPW motif 2)
- MECP2 (methyl-CpG binding protein 2)
- MIR100 (microRNA 100)
- MIR15B (microRNA 15b)
- MIR199A1 (microRNA 199a-1)
- MIR199B (microRNA 199b)
- MIR200B (microRNA 200b)
- MIR21 (microRNA 21)
- MIR221 (microRNA 221)
- MIR222 (microRNA 222)
- MIR26A1 (microRNA 26a-1)
- MIR590 (microRNA 590)
- NFATC1 (nuclear factor of activated T cells 1)
- NFATC2 (nuclear factor of activated T cells 2)
- NFATC3 (nuclear factor of activated T cells 3)
- NKX2-5 (NK2 homeobox 5)
- NOTCH1 (notch receptor 1)
- PAK1 (p21 (RAC1) activated kinase 1)
- PDCD4 (programmed cell death 4)
- PDGFB (platelet derived growth factor subunit B)
- PPARA (peroxisome proliferator activated receptor alpha)
- RBPMS2 (RNA binding protein, mRNA processing factor 2)
- RCAN1 (regulator of calcineurin 1)
- RGS2 (regulator of G protein signaling 2)
- RGS4 (regulator of G protein signaling 4)
- RPL3L (ribosomal protein L3 like)
- SHH (sonic hedgehog signaling molecule)
- SMAD4 (SMAD family member 4)
- SOX6 (SRY-box transcription factor 6)
- TMEM119 (transmembrane protein 119)
- TOMM70 (translocase of outer mitochondrial membrane 70)
- XBP1 (X-box binding protein 1)
- YY1 (YY1 transcription factor)
